Relations of Homo sapiens FLII in curated interaction databases, through Pathway Commons

FLII interacts with ABCF2 (HPRD) [PMID 10366446]; ABRA (BioGRID) [PMID 33961781]; ACBD3 (BioGRID) [PMID 35831314]; ACTB (IntAct/BioGRID/HPRD) [PMID 9525888, 26496610, 34079125, 35271311]; ACTC1 (BioGRID) [PMID 30890647]; ACTG1 (BioGRID) [PMID 35271311]; ACTL6A (BioGRID/HPRD) [PMID 14966289, 19720835]; ACTR1A (BioGRID) [PMID 35831314]; ACTR3 (BioGRID) [PMID 34079125]; ADRM1 (BioGRID) [PMID 35831314]; AHCY (IntAct) [PMID 28877994]; AHCYL1 (BioGRID) [PMID 35831314]; AKAP1 (BioGRID) [PMID 34079125]; AKAP8 (IntAct/BioGRID) [PMID 30021884]; AKT1 (BioGRID) [PMID 24462114]; ALK (BioGRID) [PMID 16105984]; AMPD2 (BioGRID) [PMID 35831314]; ANAPC2 (BioGRID) [PMID 34079125]; ANLN (IntAct/BioGRID) [PMID 26496610, 31586073]; APEX1 (BioGRID) [PMID 28986522]; AR (BioGRID) [PMID 32814769]; ASXL1 (BioGRID) [PMID 32683582]; ATG16L1 (BioGRID) [PMID 37689310]; AURKB (BioGRID) [PMID 31586073]; BAP1 (BioGRID) [PMID 35446349].
FLII interacts with BCAR1 (IntAct) [PMID 28007913]; BIRC3 (BioGRID) [PMID 30948266]; BRCA1 (BioGRID) [PMID 22990118, 26831064]; BRD4 (BioGRID) [PMID 30554943, 31239290]; BRDT (BioGRID) [PMID 30554943]; BRF1 (BioGRID) [PMID 30413534]; BTF3 (BioGRID) [PMID 33644029]; BZW1 (BioGRID) [PMID 35831314]; C9orf78 (BioGRID) [PMID 35241646]; CALD1 (BioGRID) [PMID 35271311]; CALR (BioGRID) [PMID 35831314]; CAPZA2 (IntAct/BioGRID) [PMID 26496610]; CAPZB (BioGRID) [PMID 35271311]; CARM1 (BioGRID/HPRD) [PMID 14966289]; CCDC174 (BioGRID) [PMID 33961781]; CCDC8 (BioGRID) [PMID 24711643]; CCND1 (BioGRID) [PMID 21654808]; CCND2 (BioGRID) [PMID 27371349]; CCNF (BioGRID) [PMID 33729478, 36114006]; CDK2 (IntAct/BioGRID) [PMID 26496610]; CDK9 (BioGRID) [PMID 26209609]; CENPQ (BioGRID) [PMID 33961781]; CEP170 (IntAct) [PMID 35709258]; CEP89 (IntAct/BioGRID) [PMID 26638075]; CFAP97 (IntAct/BioGRID) [PMID 26496610].
FLII interacts with CFTR (IntAct/BioGRID) [PMID 26618866, 29924966, 31324722, 36012204]; CHD4 (BioGRID) [PMID 35831314]; CHMP4B (BioGRID) [PMID 31586073]; CIC (BioGRID) [PMID 29844126]; CRYGD (BioGRID) [PMID 33961781]; CRYL1 (BioGRID) [PMID 27684187]; CSNK1A1 (BioGRID) [PMID 27684187]; CTBP1 (IntAct) [PMID 31041561]; CTNNB1 (BioGRID) [PMID 27684187]; CTTN (IntAct) [PMID 28877994]; CTU1 (BioGRID) [PMID 33961781]; CTU2 (BioGRID) [PMID 33961781]; CUL3 (BioGRID) [PMID 35563538]; DAPK1 (IntAct/BioGRID) [PMID 32707033]; DBN1 (IntAct/BioGRID) [PMID 26496610]; DCAF11 (BioGRID) [PMID 37689310]; DCAF7 (IntAct) [PMID 35016035]; DCPS (BioGRID) [PMID 29478914]; DCTN1 (BioGRID) [PMID 35831314]; DCTN2 (BioGRID) [PMID 35831314]; DDX1 (BioGRID) [PMID 22863883]; DDX39B (BioGRID) [PMID 27684187]; DENND4A (BioGRID) [PMID 33961781]; DGCR8 (BioGRID) [PMID 22939629]; DHFR2 (BioGRID) [PMID 34079125].
FLII interacts with DHX9 (BioGRID) [PMID 22863883]; DISC1 (IntAct/BioGRID) [PMID 29961565]; DLST (IntAct/BioGRID/HPRD) [PMID 16169070]; DNAJA1 (BioGRID) [PMID 35831314]; DNAJA2 (BioGRID) [PMID 35831314]; DST (IntAct) [PMID 26496610]; DYNC1I2 (BioGRID) [PMID 34079125]; ECT2 (BioGRID) [PMID 31586073]; EFTUD2 (BioGRID) [PMID 28515276]; EGLN3 (BioGRID) [PMID 26972000]; EIF1AX (BioGRID) [PMID 22939629]; EIF2B3 (BioGRID) [PMID 22863883]; EIF4A3 (BioGRID) [PMID 29395067]; EIF6 (BioGRID) [PMID 34079125]; EML4 (BioGRID) [PMID 35831314]; EP300 (BioGRID) [PMID 33742100]; ESR1 (BioGRID/HPRD) [PMID 14966289, 19720835]; ESR2 (BioGRID) [PMID 29509190]; FBP1 (BioGRID) [PMID 32041737]; FBXO25 (BioGRID) [PMID 20473970]; FBXO30 (BioGRID) [PMID 33961781]; FBXO40 (BioGRID) [PMID 33961781]; FBXW11 (BioGRID) [PMID 25515538]; FBXW7 (BioGRID) [PMID 33658012]; FGD5 (BioGRID) [PMID 33762435].
FLII interacts with FKBP5 (BioGRID) [PMID 35271311]; FLNA (IntAct/BioGRID) [PMID 26496610]; FMNL1 (BioGRID) [PMID 23182705]; FNBP1 (BioGRID) [PMID 35831314]; FTL (BioGRID) [PMID 33961781]; GAPVD1 (BioGRID) [PMID 35831314]; GLDC (BioGRID) [PMID 34244482]; GRB2 (IntAct) [PMID 12577067]; GRIP1 (BioGRID/HPRD) [PMID 14966289, 16990252]; HAX1 (BioGRID) [PMID 32877691]; HDAC1 (BioGRID) [PMID 35831314]; HDAC2 (BioGRID) [PMID 35831314]; HDAC6 (BioGRID) [PMID 35676659]; HERC1 (BioGRID) [PMID 33961781]; HERC2 (BioGRID) [PMID 25476789]; HERC4 (BioGRID) [PMID 33961781]; HIF1A (BioGRID) [PMID 27320910]; HNRNPM (BioGRID) [PMID 22863883]; HNRNPU (BioGRID) [PMID 35831314]; HOOK2 (IntAct) [PMID 34882091]; HSP90AA1 (IntAct/BioGRID) [PMID 19875381]; HSPA5 (BioGRID) [PMID 36042349]; HSPA8 (BioGRID) [PMID 27684187]; IFI16 (BioGRID) [PMID 25693804]; IGF2BP3 (BioGRID) [PMID 22863883].
FLII interacts with IPO4 (BioGRID) [PMID 35831314]; IQGAP1 (IntAct/BioGRID) [PMID 26496610]; ISG15 (BioGRID) [PMID 33024031]; JAZF1 (IntAct) [PMID 35016035]; JUN (IntAct) [PMID 25609649]; KDM1A (BioGRID) [PMID 35831314]; KIF14 (BioGRID) [PMID 31586073]; KIF20A (BioGRID) [PMID 31586073]; KIF7 (BioGRID) [PMID 33961781]; KLHL34 (BioGRID) [PMID 33961781]; KPNA2 (BioGRID) [PMID 35831314]; KRAS (BioGRID) [PMID 27684187]; KRT18 (BioGRID) [PMID 22863883]; LAMTOR1 (BioGRID) [PMID 34079125]; LARS1 (BioGRID) [PMID 27684187]; LCK (BioGRID) [PMID 34079125]; LCOR (IntAct) [PMID 35914814]; LOXL2 (BioGRID) [PMID 31409639]; LRPPRC (BioGRID) [PMID 35831314]; LRRC31 (BioGRID) [PMID 33005030]; LRRFIP1 (IntAct/BioGRID/HPRD) [PMID 9525888, 9671805, 10366446, 19265123, 22863883, 26496610 and 3 more]; LRRFIP2 (IntAct/BioGRID) [PMID 10366446, 19265123, 26344197, 33961781]; LRRK2 (IntAct) [PMID 31046837]; LZTS2 (BioGRID) [PMID 29395067]; MAPK7 (IntAct/BioGRID) [PMID 32707033].
FLII interacts with MAPT (IntAct) [PMID 35063084]; MATR3 (IntAct/BioGRID) [PMID 30021884]; MED20 (IntAct/BioGRID) [PMID 25281560]; MED4 (IntAct/BioGRID) [PMID 25281560]; MRE11 (BioGRID) [PMID 22863883]; MSH6 (BioGRID) [PMID 35831314]; MTA2 (BioGRID) [PMID 35831314]; MYC (BioGRID) [PMID 29467282, 35013218]; MYD88 (BioGRID/HPRD) [PMID 16424162, 19265123]; MYH10 (BioGRID) [PMID 35831314]; MYH9 (IntAct/BioGRID) [PMID 26496610, 35831314]; MYL12A (BioGRID) [PMID 35271311]; MYO18A (IntAct/BioGRID) [PMID 26496610]; MYO19 (IntAct/BioGRID) [PMID 26496610]; MYO1C (IntAct/BioGRID) [PMID 26496610]; MYO5C (IntAct/BioGRID) [PMID 26496610]; NAPA (IntAct) [PMID 28877994]; NAPG (IntAct) [PMID 28877994]; NASP (BioGRID) [PMID 35831314]; NAT9 (IntAct/BioGRID) [PMID 28514442, 33961781]; NCAPD2 (BioGRID) [PMID 35831314]; NCAPG (BioGRID) [PMID 35831314]; NCAPH (BioGRID) [PMID 35831314]; NCOA2 (BioGRID) [PMID 14966289]; NCOA3 (BioGRID) [PMID 14966289].
FLII interacts with NES (IntAct/BioGRID) [PMID 26496610]; NMT1 (BioGRID) [PMID 22863883]; NPHP1 (IntAct/BioGRID) [PMID 26638075]; NSRP1 (BioGRID) [PMID 35831314]; NTRK1 (BioGRID) [PMID 25921289]; NUPR1 (BioGRID) [PMID 32780723]; OPTN (HPRD) [PMID 10366446]; OTUD3 (BioGRID) [PMID 34060252]; OTUD4 (BioGRID) [PMID 34060252]; OTUD6B (BioGRID) [PMID 34060252]; OTUD7A (BioGRID) [PMID 34060252]; OVOL2 (BioGRID) [PMID 35896951]; PAIP2 (BioGRID) [PMID 29395067]; PAN2 (BioGRID) [PMID 23398456]; PARP1 (BioGRID) [PMID 35831314]; PDCD6 (BioGRID) [PMID 22863883]; PDZD11 (BioGRID) [PMID 33961781]; PFN1 (BioGRID) [PMID 34079125]; PHGDH (IntAct) [PMID 28877994]; PIK3R4 (BioGRID) [PMID 35271311]; PIPSL (BioGRID) [PMID 33961781]; PLEKHA4 (BioGRID) [PMID 31091453]; PLEKHA7 (IntAct) [PMID 28877994]; PLK4 (BioGRID) [PMID 27872092]; POLR2C (BioGRID) [PMID 34079125].
FLII interacts with PPP1CA (IntAct) [PMID 25593058]; PPP1CB (IntAct/BioGRID) [PMID 26496610]; PPP1CC (IntAct/BioGRID) [PMID 26496610, 30344098]; PPP1R12A (BioGRID) [PMID 35831314]; PPP4R3A (BioGRID) [PMID 35831314]; PPP5C (IntAct/BioGRID) [PMID 28330616]; PPP6R3 (BioGRID) [PMID 35831314]; PRKCI (BioGRID) [PMID 35831314]; PRKCSH (BioGRID) [PMID 35831314]; PRKDC (BioGRID) [PMID 22863883]; PRKN (BioGRID) [PMID 35256949, 35509820]; PRKX (IntAct/BioGRID) [PMID 32707033]; PRMT1 (BioGRID/HPRD) [PMID 14966289, 35831314]; PRMT5 (BioGRID) [PMID 35831314]; PSMB10 (BioGRID) [PMID 35271311]; PSMC6 (BioGRID) [PMID 35831314]; PTBP3 (IntAct) [PMID 22575643]; PTGES3 (BioGRID) [PMID 33961781]; RAF1 (BioGRID) [PMID 36244648]; RBBP4 (BioGRID) [PMID 35831314]; RBBP7 (BioGRID) [PMID 35831314]; RBM25 (BioGRID) [PMID 35831314]; RBPJ (BioGRID) [PMID 36129980]; RCOR1 (BioGRID) [PMID 35831314]; RECQL4 (BioGRID) [PMID 29229926].
FLII interacts with RFC2 (BioGRID) [PMID 22863883]; RFC4 (BioGRID) [PMID 22863883]; RIPK4 (IntAct/BioGRID) [PMID 26972000]; RNF38 (BioGRID) [PMID 35568845]; RO60 (BioGRID) [PMID 35831314]; RPL27 (BioGRID) [PMID 22863883]; RPN1 (IntAct) [PMID 28877994]; RPN2 (BioGRID) [PMID 36168628]; RPRD1B (IntAct) [PMID 28877994]; RPSA (IntAct) [PMID 28877994]; RRBP1 (IntAct) [PMID 28877994]; RSPRY1 (IntAct) [PMID 28877994]; RTCB (BioGRID) [PMID 22863883]; RTRAF (BioGRID) [PMID 22863883]; RUVBL1 (BioGRID) [PMID 35831314]; RUVBL2 (BioGRID) [PMID 35831314]; SAFB (IntAct) [PMID 28877994]; SDC4 (IntAct) [PMID 28877994]; SEC13 (IntAct) [PMID 28877994]; SEC23A (IntAct) [PMID 28877994]; SEC23B (IntAct) [PMID 28877994]; SEC24C (IntAct) [PMID 28877994]; SEH1L (IntAct) [PMID 28877994]; SEMA7A (IntAct) [PMID 28877994]; SEPHS1 (IntAct) [PMID 28877994].
FLII interacts with SEPTIN2 (IntAct) [PMID 28877994]; SEPTIN7 (IntAct) [PMID 28877994]; SERPINH1 (IntAct) [PMID 28877994]; SET (IntAct) [PMID 28877994]; SETD1A (IntAct) [PMID 28877994]; SF1 (IntAct) [PMID 28877994]; SF3A3 (BioGRID) [PMID 35831314]; SFPQ (IntAct) [PMID 28877994]; SGF29 (IntAct) [PMID 28877994]; SGTA (IntAct) [PMID 28877994]; SH3BGRL (IntAct/BioGRID) [PMID 31980649]; SH3GL1 (IntAct) [PMID 28877994]; SH3KBP1 (IntAct) [PMID 28877994]; SHKBP1 (IntAct) [PMID 28877994]; SIPA1L3 (IntAct) [PMID 28877994]; SLBP (IntAct) [PMID 28877994]; SLFN11 (BioGRID) [PMID 33536335]; SMARCA5 (BioGRID) [PMID 35831314]; SMARCB1 (BioGRID) [PMID 35831314]; SMARCC1 (BioGRID) [PMID 35831314]; SMARCC2 (BioGRID) [PMID 35831314]; SMC2 (BioGRID) [PMID 35831314]; SMC4 (BioGRID) [PMID 35831314]; SMG5 (BioGRID) [PMID 35831314]; SMN1 (IntAct) [PMID 28877994].
FLII interacts with SMN2 (IntAct) [PMID 28877994]; SMTN (IntAct) [PMID 28877994]; SNRNP70 (IntAct) [PMID 28877994]; SNW1 (IntAct) [PMID 28877994]; SNX9 (IntAct) [PMID 28877994]; SORBS1 (IntAct) [PMID 28877994]; SORBS2 (IntAct) [PMID 28877994]; SOX2 (BioGRID) [PMID 21280222]; SPAG9 (BioGRID) [PMID 35831314]; SPINT1 (IntAct) [PMID 28877994]; SPOP (BioGRID) [PMID 34060252]; SPTAN1 (IntAct) [PMID 28877994]; SPTBN1 (IntAct) [PMID 28877994]; SQSTM1 (IntAct) [PMID 28877994]; SRC (IntAct) [PMID 28877994]; SRP68 (BioGRID) [PMID 33961781]; SRRM2 (IntAct) [PMID 28877994]; SRRT (IntAct) [PMID 28877994]; SRSF5 (IntAct/BioGRID) [PMID 26496610]; SSR1 (IntAct) [PMID 28877994]; STAU1 (BioGRID) [PMID 30948266, 36232890]; STOML2 (IntAct) [PMID 28877994]; STON2 (IntAct) [PMID 28877994]; STRN (BioGRID) [PMID 33961781]; SUB1 (BioGRID) [PMID 35831314].
FLII interacts with SUGT1 (BioGRID) [PMID 33961781]; SYNPO (IntAct/BioGRID) [PMID 26496610]; TDRD3 (BioGRID) [PMID 29395067]; TIPARP (BioGRID) [PMID 35439318]; TMOD1 (IntAct/BioGRID) [PMID 26186194, 28514442, 33961781, 34079125]; TMOD3 (IntAct/BioGRID) [PMID 28514442, 33961781]; TMOD4 (IntAct/BioGRID) [PMID 28514442, 33961781]; TNF (BioGRID) [PMID 27545878]; TNPO1 (BioGRID) [PMID 35831314]; TNPO2 (BioGRID) [PMID 35831314]; TOP3B (BioGRID) [PMID 35748872]; TRAIP (BioGRID/HPRD) [PMID 9671805]; TRIM14 (BioGRID) [PMID 29053956]; TRIM28 (BioGRID) [PMID 29955894]; TRIM37 (BioGRID) [PMID 33194618]; TRIM67 (BioGRID) [PMID 36215168]; TRIM8 (BioGRID) [PMID 34329586]; TSR1 (BioGRID) [PMID 35831314]; TTC9C (BioGRID) [PMID 33961781]; TUBA1B (BioGRID) [PMID 35831314]; TUBG1 (IntAct/BioGRID) [PMID 26496610]; TULP3 (BioGRID) [PMID 33187986]; USP11 (BioGRID) [PMID 36490346]; USP15 (BioGRID) [PMID 35831314]; USP47 (BioGRID) [PMID 35831314].
FLII interacts with USP54 (BioGRID) [PMID 33961781]; VCP (BioGRID) [PMID 35831314]; VIRMA (BioGRID) [PMID 29507755]; VPS33A (BioGRID) [PMID 29778605]; WAPL (BioGRID) [PMID 33961781]; WDHD1 (BioGRID) [PMID 35831314]; WDR5 (BioGRID) [PMID 33022573]; ZBTB18 (IntAct) [PMID 35800763]; ZNF585A (BioGRID) [PMID 26496610]; ZNRD2 (IntAct/BioGRID) [PMID 28514442, 33961781]; ZRANB1 (BioGRID) [PMID 35944360].